Disease: Klippel-Trenaunay-Weber Syndrome
Organism: Homo sapiens
Source: DisGeNET, all sources
Class: Disease or Syndrome
UMLS: C0022739

Score 0.3 or more (1):
AGGF1

Score 0.1 to 0.3 (1):
- SMOC1 (SPARC related modular calcium binding 1)

Score below 0.1, mostly text-mined (12):
- PIK3CA (phosphatidylinositol-4,5-bisphosphate 3-kinase catalytic subunit alpha)
- RASA1 (RAS p21 protein activator 1)
- ROGDI (rogdi atypical leucine zipper)
- AKT1 (AKT serine/threonine kinase 1)
- IGF2 (insulin like growth factor 2)
- LMX1B (LIM homeobox transcription factor 1 beta)
- IKBKG (inhibitor of nuclear factor kappa B kinase regulatory subunit gamma)
- KCNQ1OT1 (KCNQ1 opposite strand/antisense transcript 1)
- DKK1 (dickkopf Wnt signaling pathway inhibitor 1)
- SOST (sclerostin)
- H19 (H19 imprinted maternally expressed transcript)
- KTWS (Klippel-Trenaunay-Weber syndrome)
